Gene set: membrane attack complex
Species: Homo sapiens
Database: Harmonizome dataset GO Cellular Component Annotations 2023
Description: A protein complex produced by sequentially activated components of the complement cascade inserted into a target cell membrane and forming a pore leading to cell lysis via ion and water flow. (Gene Ontology, GO_0005579)
Link: http://amigo.geneontology.org/amigo/term/GO:0005579
Set type: cellular component
Association: gene-cellular component associations from curated gene annotations
Measurement: association by literature curation

Genes (7):
- C5 (complement C5)
- C6 (complement C6)
- C7 (complement C7)
- C8A (complement C8 alpha chain)
- C8B (complement C8 beta chain)
- C8G (complement C8 gamma chain)
- C9 (complement C9)
